# regulation of blood coagulation

Organism: Homo sapiens
Source: Harmonizome dataset GO Biological Process Annotations 2023
Set type: biological process
Association: gene-biological process associations from curated gene annotations
Measurement: association by literature curation

Any process that modulates the frequency, rate or extent of blood coagulation. (Gene Ontology, GO_0030193)

Genes (30):
- ADTRP (androgen dependent TFPI regulating protein)
- APOE (apolipoprotein E)
- APOH (apolipoprotein H)
- CAV1 (caveolin 1)
- CEL (carboxyl ester lipase)
- DMTN (dematin actin binding protein)
- EDN1 (endothelin 1)
- EMILIN1 (elastin microfibril interfacer 1)
- EMILIN2 (elastin microfibril interfacer 2)
- ENPP4 (ectonucleotide pyrophosphatase/phosphodiesterase 4)
- EPHB2 (EPH receptor B2)
- F12 (coagulation factor XII)
- F2 (coagulation factor II, thrombin)
- F2R (coagulation factor II thrombin receptor)
- F2RL1 (F2R like trypsin receptor 1)
- FOXA2 (forkhead box A2)
- GP1BA (glycoprotein Ib platelet subunit alpha)
- HPSE (heparanase)
- KNG1 (kininogen 1)
- NRG1 (neuregulin 1)
- PLAU (plasminogen activator, urokinase)
- PLAUR (plasminogen activator, urokinase receptor)
- PROC (protein C, inactivator of coagulation factors Va and VIIIa)
- SERPINE1 (serpin family E member 1)
- SERPINE2 (serpin family E member 2)
- ST3GAL4 (ST3 beta-galactoside alpha-2,3-sialyltransferase 4)
- TFPI (tissue factor pathway inhibitor)
- THBD (thrombomodulin)
- THBS1 (thrombospondin 1)
- VTN (vitronectin)

Link: http://amigo.geneontology.org/amigo/term/GO_0030193
